# high-affinity lysine transmembrane transporter activity

Organism: Mus musculus
Source: Gene Ontology annotations
Aspect: molecular function
Evidence codes: IBA biological aspect of ancestor; IDA direct assay; IEA electronic annotation; ISO sequence orthology; ISS sequence or structural similarity

Enables the transfer of lysine from one side of a membrane to the other. In high-affinity transport the transporter is able to bind the solute even if it is only present at very low concentrations.

Genes annotated directly (2):
- Slc25a29 (solute carrier family 25 (mitochondrial carrier, palmitoylcarnitine transporter), member 29): enables, ISS; IBA; IEA; ISO
- Slc7a2 (solute carrier family 7 (cationic amino acid transporter, y+ system), member 2): enables, IDA PMID:8195186

Identifier: GO:0005292
Synonyms: high affinity lysine transmembrane transporter activity
Parent terms: is a high-affinity basic amino acid transmembrane transporter activity; is a L-lysine transmembrane transporter activity
